GO term: ribonuclease P RNA binding
Species: Gallus gallus
Database: Gene Ontology annotations
Description: Binding to RNA subunit of ribonuclease P.
Identifier: GO:0033204
Synonyms: RNase P RNA binding
Parent terms: is a RNA binding
Aspect: molecular function
Evidence codes: IBA biological aspect of ancestor; IEA electronic annotation

Genes annotated directly (5):
- POP1 (POP1 homolog, ribonuclease P/MRP subunit): enables, IEA
- POP4 (POP4 homolog, ribonuclease P/MRP subunit): enables, IEA; IBA
- POP5 (POP5 homolog, ribonuclease P/MRP subunit): enables, IEA
- RPP25 (ribonuclease P/MRP subunit p25): enables, IEA
- RPP38 (ribonuclease P/MRP subunit p38): enables, IBA; IEA
